Set: thyroiditis
Species: Homo sapiens
Database: Harmonizome dataset HPO Gene-Disease Associations
Description: Updating to more specific UMLS_CUI from C0029495 to C0040147. (Human Disease Ontology, DOID_7166)
Link: http://compbio.charite.de/hpoweb/showterm?id=HP:0100646
Set type: phenotype
Association: gene-phenotype associations by mapping disease genes to disease phenotypes
Measurement: association by data aggregation

Genes (26):
- ADA (adenosine deaminase)
- C1S (complement C1s)
- CHD7 (chromodomain helicase DNA binding protein 7)
- DCLRE1C (DNA cross-link repair 1C)
- IL2RG (interleukin 2 receptor subunit gamma)
- IL7R (interleukin 7 receptor)
- LIG4 (DNA ligase 4)
- MT-CO1 (mitochondrially encoded cytochrome c oxidase I)
- MT-CO2 (mitochondrially encoded cytochrome c oxidase II)
- MT-CO3 (mitochondrially encoded cytochrome c oxidase III)
- MT-ND1 (mitochondrially encoded NADH dehydrogenase 1)
- MT-ND4 (mitochondrially encoded NADH dehydrogenase 4)
- MT-ND5 (mitochondrially encoded NADH dehydrogenase 5)
- MT-ND6 (mitochondrially encoded NADH dehydrogenase 6)
- MT-TF (mitochondrially encoded tRNA phenylalanine)
- MT-TH (mitochondrially encoded tRNA histidine)
- MT-TL1 (mitochondrially encoded tRNA leucine 1 (UUA/G))
- MT-TQ (mitochondrially encoded tRNA glutamine)
- MT-TS1 (mitochondrially encoded tRNA serine 1 (UCN))
- MT-TS2 (mitochondrially encoded tRNA serine 2 (AGU/C))
- MT-TW (mitochondrially encoded tRNA tryptophan)
- PLCG2 (phospholipase C gamma 2)
- PTEN (phosphatase and tensin homolog)
- RAG1 (recombination activating 1)
- RAG2 (recombination activating 2)
- RMRP (RNA component of mitochondrial RNA processing endoribonuclease)
